Organism: Aspergillus nidulans FGSC A4
Source: Gene Ontology annotations
Aspect: molecular function
Evidence codes: IDA direct assay; IEA electronic annotation

Genes annotated directly (1):
- acvA: enables, IDA PMID:2645274; IEA

GO term: N-(5-amino-5-carboxypentanoyl)-L-cysteinyl-D-valine synthase activity
Catalysis of the reaction: L-2-aminoadipate + L-cysteine + L-valine + 3 ATP + H2O = N-[(5S)-5-amino-5-carboxypentanoyl]-L-cysteinyl-D-valine + 3 AMP + 3 diphosphate + 6 H+.
Identifier: GO:0050564
Synonyms: delta-(L-alpha-aminoadipyl)-L-cysteinyl-D-valine synthetase activity
Parent terms: is a acid-amino acid ligase activity
